# trisomy 2

Organism: Homo sapiens
Source: DisGeNET, all sources
Class: Disease or Syndrome

Score below 0.1, mostly text-mined (8):
- HTC2 (hypertrichosis 2 (generalized, congenital))
- AFP (alpha fetoprotein)
- ALK (ALK receptor tyrosine kinase)
- TNFRSF8 (TNF receptor superfamily member 8)
- EFNB1 (ephrin B1)
- GATA1 (GATA binding protein 1)
- UROD (uroporphyrinogen decarboxylase)
- PLAC4 (placenta associated 4)

UMLS: C0795801
